MTG2 (Homo sapiens): relations recorded in curated interaction databases

MTG2 interacts with AARS2 (BioGRID) [PMID 32877691]; ABCB7 (BioGRID) [PMID 32877691]; ACAD9 (BioGRID) [PMID 32877691]; ACADM (BioGRID) [PMID 32877691]; ACAT1 (BioGRID) [PMID 32877691]; ACOT1 (BioGRID) [PMID 32877691]; ACOT2 (BioGRID) [PMID 32877691]; ACSF2 (BioGRID) [PMID 33961781]; ACSM5 (BioGRID) [PMID 33961781]; ADAM11 (BioGRID) [PMID 33961781]; AFG3L2 (BioGRID) [PMID 32877691]; AK4 (BioGRID) [PMID 32877691, 33961781]; ALAS1 (BioGRID) [PMID 32877691]; ALDH1B1 (BioGRID) [PMID 32877691]; ALDH2 (BioGRID) [PMID 32877691]; ALPI (BioGRID) [PMID 33961781]; ALYREF (BioGRID) [PMID 32877691]; AMACR (BioGRID) [PMID 33961781]; ARMC8 (BioGRID) [PMID 33961781]; ATAD3A (IntAct) [PMID 22453275]; ATAD3B (BioGRID) [PMID 32877691]; ATP5F1B (IntAct/BioGRID) [PMID 28892042, 32877691]; ATP5F1C (BioGRID) [PMID 32877691]; ATP5F1D (IntAct/BioGRID) [PMID 28514442, 32877691, 33961781]; ATP5IF1 (BioGRID) [PMID 32877691].
MTG2 interacts with ATP5ME (BioGRID) [PMID 32877691]; ATP5PB (BioGRID) [PMID 32877691]; ATP5PD (BioGRID) [PMID 32877691]; ATP5PF (BioGRID) [PMID 32877691]; ATP5PO (BioGRID) [PMID 32877691]; ATPAF1 (BioGRID) [PMID 32877691, 33961781]; AUH (BioGRID) [PMID 32877691]; BCKDK (BioGRID) [PMID 33961781]; BCL2L12 (BioGRID) [PMID 33961781]; BCS1L (BioGRID) [PMID 32877691]; BPNT1 (IntAct/BioGRID) [PMID 28514442, 33961781]; C1QBP (IntAct) [PMID 28892042]; CARS2 (BioGRID) [PMID 32877691]; CBR4 (BioGRID) [PMID 33961781]; CD14 (BioGRID) [PMID 33961781]; CD79A (IntAct/BioGRID) [PMID 28514442, 33961781]; CDK5RAP1 (BioGRID) [PMID 32877691]; CFTR (IntAct) [PMID 29924966]; CLEC16A (BioGRID) [PMID 36538041]; CLPP (IntAct/BioGRID) [PMID 28514442, 32877691]; CLPX (BioGRID) [PMID 32877691]; COQ5 (BioGRID) [PMID 32877691]; COQ8B (BioGRID) [PMID 32877691]; COX5A (BioGRID) [PMID 32877691]; CPD (BioGRID) [PMID 32877691].
MTG2 interacts with CPS1 (BioGRID) [PMID 33961781]; CRYZ (BioGRID) [PMID 32877691, 33961781]; CS (BioGRID) [PMID 32877691]; DAP3 (BioGRID) [PMID 32877691]; DARS2 (BioGRID) [PMID 32877691, 33961781]; DBT (BioGRID) [PMID 32877691]; DDX28 (IntAct/BioGRID) [PMID 28892042, 32877691]; DHTKD1 (BioGRID) [PMID 32877691]; DHX30 (BioGRID) [PMID 32877691]; DLAT (IntAct/BioGRID) [PMID 28892042, 32877691]; DLD (IntAct) [PMID 28892042]; DLST (IntAct/BioGRID) [PMID 28892042, 32877691]; DNAJA3 (BioGRID) [PMID 32877691]; ECHS1 (BioGRID) [PMID 32877691]; ECSIT (BioGRID) [PMID 32877691]; ELAC2 (BioGRID) [PMID 32877691]; ERAL1 (IntAct/BioGRID) [PMID 28892042, 32877691]; ETFA (BioGRID) [PMID 32877691]; ETFB (BioGRID) [PMID 32877691]; FAHD1 (BioGRID) [PMID 33961781]; FASTKD2 (IntAct/BioGRID) [PMID 28892042, 32877691]; FKBP8 (BioGRID) [PMID 32877691]; GARS1 (BioGRID) [PMID 32877691]; GCDH (BioGRID) [PMID 32877691]; GFM1 (BioGRID) [PMID 32877691].
MTG2 interacts with GLMP (IntAct/BioGRID) [PMID 28514442, 33961781]; GLS (BioGRID) [PMID 32877691]; GLUD1 (BioGRID) [PMID 32877691]; GRPEL1 (BioGRID) [PMID 32877691]; GRSF1 (BioGRID) [PMID 32877691]; GTPBP10 (BioGRID) [PMID 32877691]; GTPBP3 (BioGRID) [PMID 32877691]; GTPBP6 (BioGRID) [PMID 32877691]; GUF1 (BioGRID) [PMID 32877691]; HADH (BioGRID) [PMID 32877691]; HADHA (IntAct/BioGRID) [PMID 28892042, 32877691]; HARS2 (BioGRID) [PMID 32877691, 33961781]; HDHD5 (BioGRID) [PMID 32877691]; HINT2 (BioGRID) [PMID 32877691]; HLA-DRA (BioGRID) [PMID 33961781]; HNRNPAB (BioGRID) [PMID 32877691]; HNRNPDL (BioGRID) [PMID 32877691]; HNRNPL (BioGRID) [PMID 32877691]; HSD17B10 (BioGRID) [PMID 32877691]; HSPA5 (IntAct) [PMID 28892042]; HSPA9 (IntAct/BioGRID) [PMID 28892042, 32877691]; HSPD1 (IntAct/BioGRID) [PMID 28514442, 28892042, 32877691, 33961781]; HSPE1 (BioGRID) [PMID 32877691]; IARS2 (BioGRID) [PMID 32877691]; IDH3A (BioGRID) [PMID 32877691].
MTG2 interacts with INPP5K (BioGRID) [PMID 33961781]; IVD (BioGRID) [PMID 32877691]; KGD4 (BioGRID) [PMID 32877691]; LAMP2 (IntAct/BioGRID) [PMID 28514442, 33961781]; LARS2 (BioGRID) [PMID 32877691, 33961781]; LEMD3 (BioGRID) [PMID 32877691]; LETM1 (BioGRID) [PMID 32877691]; LMNB1 (BioGRID) [PMID 32877691]; LONP1 (BioGRID) [PMID 32877691]; LRP1 (IntAct/BioGRID) [PMID 28514442, 33961781]; LRPPRC (IntAct/BioGRID) [PMID 28892042, 32877691]; LUC7L (BioGRID) [PMID 32877691]; MALSU1 (IntAct/BioGRID) [PMID 28892042, 32877691, 33961781]; MAPK6 (IntAct/BioGRID) [PMID 21900206]; MCAT (IntAct) [PMID 28892042]; MCCC1 (BioGRID) [PMID 33961781]; MDH2 (BioGRID) [PMID 32877691]; ME2 (BioGRID) [PMID 32877691]; METTL15 (BioGRID) [PMID 32877691]; MGARP (BioGRID) [PMID 33961781]; MIEF1 (IntAct) [PMID 28892042]; MMAB (BioGRID) [PMID 32877691]; MMUT (BioGRID) [PMID 32877691]; MRM2 (BioGRID) [PMID 32877691]; MRM3 (IntAct/BioGRID) [PMID 28892042, 32877691].
MTG2 interacts with MRPL1 (BioGRID) [PMID 32877691]; MRPL10 (BioGRID) [PMID 32877691]; MRPL11 (BioGRID) [PMID 32877691]; MRPL12 (IntAct/BioGRID) [PMID 28514442, 32877691, 33961781]; MRPL13 (BioGRID) [PMID 32877691]; MRPL14 (BioGRID) [PMID 32877691]; MRPL15 (BioGRID) [PMID 32877691]; MRPL16 (BioGRID) [PMID 32877691]; MRPL17 (BioGRID) [PMID 32877691]; MRPL2 (BioGRID) [PMID 32877691]; MRPL20 (BioGRID) [PMID 32877691]; MRPL21 (BioGRID) [PMID 32877691]; MRPL22 (BioGRID) [PMID 32877691]; MRPL23 (BioGRID) [PMID 32877691]; MRPL24 (BioGRID) [PMID 32877691]; MRPL27 (BioGRID) [PMID 32877691]; MRPL28 (BioGRID) [PMID 32877691]; MRPL3 (BioGRID) [PMID 32877691]; MRPL37 (BioGRID) [PMID 32877691]; MRPL38 (BioGRID) [PMID 32877691]; MRPL39 (BioGRID) [PMID 32877691]; MRPL4 (BioGRID) [PMID 32877691]; MRPL40 (BioGRID) [PMID 32877691]; MRPL41 (BioGRID) [PMID 32877691]; MRPL43 (BioGRID) [PMID 32877691].
MTG2 interacts with MRPL44 (BioGRID) [PMID 32877691]; MRPL45 (BioGRID) [PMID 32877691]; MRPL46 (BioGRID) [PMID 32877691]; MRPL47 (BioGRID) [PMID 32877691]; MRPL48 (BioGRID) [PMID 32877691]; MRPL49 (BioGRID) [PMID 32877691]; MRPL50 (BioGRID) [PMID 32877691]; MRPL52 (BioGRID) [PMID 32877691]; MRPL54 (BioGRID) [PMID 32877691]; MRPL55 (BioGRID) [PMID 32877691]; MRPL58 (BioGRID) [PMID 32877691]; MRPL9 (BioGRID) [PMID 32877691]; MRPS10 (BioGRID) [PMID 32877691]; MRPS11 (BioGRID) [PMID 32877691]; MRPS14 (BioGRID) [PMID 32877691]; MRPS16 (BioGRID) [PMID 32877691]; MRPS17 (BioGRID) [PMID 32877691]; MRPS18B (BioGRID) [PMID 32877691]; MRPS2 (BioGRID) [PMID 32877691]; MRPS22 (BioGRID) [PMID 32877691]; MRPS23 (BioGRID) [PMID 32877691]; MRPS24 (BioGRID) [PMID 32877691]; MRPS25 (BioGRID) [PMID 32877691]; MRPS26 (BioGRID) [PMID 32877691]; MRPS27 (BioGRID) [PMID 32877691].
MTG2 interacts with MRPS28 (BioGRID) [PMID 32877691]; MRPS30 (BioGRID) [PMID 32877691]; MRPS31 (BioGRID) [PMID 32877691]; MRPS33 (BioGRID) [PMID 32877691]; MRPS34 (BioGRID) [PMID 32877691]; MRPS35 (BioGRID) [PMID 32877691]; MRPS5 (BioGRID) [PMID 32877691]; MRPS6 (BioGRID) [PMID 32877691]; MRPS7 (BioGRID) [PMID 32877691]; MRPS9 (BioGRID) [PMID 32877691]; MTERF3 (IntAct) [PMID 28892042]; MTERF4 (IntAct) [PMID 28892042]; MTHFD2 (BioGRID) [PMID 32877691]; MTIF2 (IntAct/BioGRID) [PMID 28514442, 32877691, 33961781]; MTNAP1 (BioGRID) [PMID 32877691]; NDUFA12 (BioGRID) [PMID 32877691]; NDUFA2 (BioGRID) [PMID 32877691]; NDUFA5 (BioGRID) [PMID 32877691]; NDUFA6 (BioGRID) [PMID 32877691]; NDUFA7 (BioGRID) [PMID 32877691]; NDUFA9 (BioGRID) [PMID 32877691]; NDUFAB1 (IntAct) [PMID 28892042]; NDUFAF1 (BioGRID) [PMID 32877691]; NDUFAF2 (BioGRID) [PMID 32877691]; NDUFAF3 (BioGRID) [PMID 32877691].
MTG2 interacts with NDUFAF4 (BioGRID) [PMID 32877691]; NDUFAF5 (BioGRID) [PMID 32877691]; NDUFB9 (BioGRID) [PMID 33961781]; NDUFS1 (BioGRID) [PMID 32877691]; NDUFS2 (BioGRID) [PMID 32877691]; NDUFS3 (BioGRID) [PMID 32877691]; NDUFS4 (BioGRID) [PMID 32877691]; NDUFS6 (BioGRID) [PMID 32877691]; NDUFS7 (BioGRID) [PMID 32877691]; NDUFS8 (BioGRID) [PMID 32877691]; NDUFV1 (BioGRID) [PMID 32877691]; NDUFV2 (BioGRID) [PMID 32877691]; NDUFV3 (BioGRID) [PMID 32877691]; NFS1 (BioGRID) [PMID 32877691]; NFU1 (BioGRID) [PMID 32877691]; NIPSNAP3A (BioGRID) [PMID 33961781]; NME4 (BioGRID) [PMID 32877691]; NNT (BioGRID) [PMID 32877691]; NOA1 (IntAct) [PMID 28892042]; NPM1 (BioGRID) [PMID 33961781]; NPM2 (IntAct/BioGRID) [PMID 28514442, 33961781]; NSUN4 (IntAct) [PMID 28892042]; NT5DC2 (BioGRID) [PMID 32877691]; NTAQ1 (IntAct/BioGRID) [PMID 28514442, 33961781]; NUBPL (BioGRID) [PMID 32877691].
MTG2 interacts with NUDT19 (BioGRID) [PMID 32877691]; OAT (BioGRID) [PMID 32877691]; OGDH (IntAct/BioGRID) [PMID 28892042, 32877691]; OXLD1 (IntAct/BioGRID) [PMID 26186194, 28514442, 33961781]; PCCA (BioGRID) [PMID 33961781]; PCCB (BioGRID) [PMID 33961781]; PDE12 (BioGRID) [PMID 32877691]; PDHA1 (IntAct/BioGRID) [PMID 28892042, 32877691]; PDHB (IntAct/BioGRID) [PMID 28892042, 32877691]; PDHX (BioGRID) [PMID 32877691]; PDK1 (IntAct) [PMID 28892042]; PDK2 (IntAct) [PMID 28892042]; PDK3 (IntAct/BioGRID) [PMID 28892042, 32877691]; PDPR (BioGRID) [PMID 32877691]; PFDN5 (BioGRID) [PMID 33961781]; PHB1 (BioGRID) [PMID 32877691]; PLEKHA4 (BioGRID) [PMID 31091453]; PMPCA (IntAct/BioGRID) [PMID 28514442, 32877691]; PNPT1 (BioGRID) [PMID 32877691, 33961781]; POLDIP2 (BioGRID) [PMID 32877691]; POLG (BioGRID) [PMID 32877691, 33961781]; POLRMT (IntAct/BioGRID) [PMID 28892042, 32877691]; PPA2 (BioGRID) [PMID 32877691]; PPIF (BioGRID) [PMID 32877691]; PPOX (BioGRID) [PMID 33961781].
MTG2 interacts with PREP (IntAct/BioGRID) [PMID 28514442, 33961781]; PREPL (BioGRID) [PMID 32877691, 33961781]; PTCD1 (IntAct) [PMID 28892042]; PTCD3 (BioGRID) [PMID 32877691]; PUS1 (BioGRID) [PMID 32877691, 33961781]; PYCR1 (BioGRID) [PMID 32877691]; PYCR2 (BioGRID) [PMID 32877691]; QRSL1 (BioGRID) [PMID 32877691]; RAB10 (BioGRID) [PMID 32877691]; RARA (BioGRID) [PMID 33961781]; RBM28 (BioGRID) [PMID 32877691]; RUFY3 (BioGRID) [PMID 33961781]; SCGB2A2 (BioGRID) [PMID 33961781]; SFTPA2 (BioGRID) [PMID 33961781]; SHC2 (BioGRID) [PMID 33961781]; SHMT2 (BioGRID) [PMID 32877691]; SIRT3 (IntAct/BioGRID) [PMID 28514442]; SLC30A9 (BioGRID) [PMID 32877691]; SLIRP (IntAct/BioGRID) [PMID 28892042, 32877691]; SLX9 (BioGRID) [PMID 33961781]; SMURF1 (BIND) [PMID 15761153]; STOML2 (BioGRID) [PMID 32877691]; SUCLA2 (BioGRID) [PMID 32877691]; TAB1 (IntAct/BioGRID) [PMID 21900206]; TACO1 (BioGRID) [PMID 32877691].
MTG2 interacts with TARS2 (BioGRID) [PMID 32877691]; TEFM (BioGRID) [PMID 32877691]; TFB1M (IntAct) [PMID 28892042]; TIMM44 (BioGRID) [PMID 32877691]; TOMM22 (IntAct/BioGRID) [PMID 28514442, 33961781]; TOMM40 (BioGRID) [PMID 33961781]; TOP3B (BioGRID) [PMID 35748872]; TRMT10C (BioGRID) [PMID 32877691]; TSFM (BioGRID) [PMID 32877691]; TUFM (BioGRID) [PMID 32877691]; TWNK (BioGRID) [PMID 32877691]; UBR1 (BioGRID) [PMID 33961781]; UQCRFS1 (BioGRID) [PMID 33961781]; USP30 (BioGRID) [PMID 32877691]; VARS2 (BioGRID) [PMID 32877691]; VWA8 (BioGRID) [PMID 32877691]; YARS2 (IntAct/BioGRID) [PMID 28892042, 32877691, 33961781]; YBX1 (IntAct) [PMID 28892042]; ZRANB1 (BioGRID) [PMID 35944360].